Organism: Drosophila melanogaster
Source: FlyBase phenotype annotations (phenotypic class, or the anatomical structure affected)

Genes whose perturbation gives this phenotype (4):
- Trpml (Transient receptor potential cation channel, mucolipin): Trpml<1> PMID:22863314
- Ubqn (Ubiquilin): Ubqn<1> (adult stage, somatic clone) PMID:30804504
- vap (vacuolar peduncle): vap<KS67> (larval stage) PMID:30735514
- wcy (wacky): wcy<C> (adult stage, somatic clone) PMID:26812014; wcy<A> (adult stage, somatic clone) PMID:26812014

Phenotype: amphisome
